protein localization to pericentric heterochromatin
Mus musculus, Gene Ontology annotations

A process in which a protein is transported to, or maintained in the pericentric heterochromatin.

Identifier: GO:1902682
Synonyms: protein localisation in centromeric heterochromatin
Parent terms: is a protein localization to chromosome, centromeric region; is a protein localization to heterochromatin
Aspect: biological process
Evidence codes: IMP mutant phenotype

Genes annotated directly (1):
- Jarid2 (jumonji and AT-rich interaction domain containing 2): acts upstream of or within, IMP PMID:27892467
